Organism: Homo sapiens
Source: KEA3, Cheng.KSIN library
Content: kinase-substrate interactions compiled by Cheng and colleagues

Substrates (23):
BACE1, DCK, TP53, DVL2, E2F1, KIR3DL1, MAPK1, MAPK8, UHMK1, CTNNB1, PSEN2, TFAM, APC, MAPT, BMX, NFATC3, PER2, NCOA3, PPP1R13L, YAP1, HIF1A, CDH1, MDM2

Kinase: CSNK1D (casein kinase 1 delta)
